microRNA set: GRM7
Species: Homo sapiens
Database: miEAA, NPInter mature

microRNAs (7):
hsa-miR-3120-3p hsa-miR-26b-3p hsa-miR-744-3p hsa-miR-500a-3p hsa-miR-648 hsa-miR-1909-3p hsa-miR-4286
